myoclonic
Homo sapiens, Harmonizome dataset GeneRIF Biological Term Annotations

Set type: biological term
Association: gene-biological term associations from literature-supported statements describing functions of genes
Measurement: association by literature curation

Genes (45):
- ARF6 (ARF GTPase 6)
- CACNA1A (calcium voltage-gated channel subunit alpha1 A)
- CHRNA7 (cholinergic receptor nicotinic alpha 7 subunit)
- EFHC1 (EF-hand domain containing 1)
- SCARB2 (scavenger receptor class B member 2)
- CHRNA4 (cholinergic receptor nicotinic alpha 4 subunit)
- GLUD1 (glutamate dehydrogenase 1)
- GBA1 (glucosylceramidase beta 1)
- TRPM2 (transient receptor potential cation channel subfamily M member 2)
- BRD2 (bromodomain containing 2)
- CASR (calcium sensing receptor)
- ATP6V0C (ATPase H+ transporting V0 subunit c)
- ANO3 (anoctamin 3)
- PER2 (period circadian regulator 2)
- CLN8 (CLN8 transmembrane ER and ERGIC protein)
- EFHC2 (EF-hand domain containing 2)
- ACMSD (aminocarboxymuconate semialdehyde decarboxylase)
- SCN1A (sodium voltage-gated channel alpha subunit 1)
- TAP1 (transporter 1, ATP binding cassette subfamily B member)
- TBC1D24 (TBC1 domain family member 24)
- GABRD (gamma-aminobutyric acid type A receptor subunit delta)
- MECP2 (methyl-CpG binding protein 2)
- MT-ND6 (mitochondrially encoded NADH dehydrogenase 6)
- GJD2 (gap junction protein delta 2)
- CARS2 (cysteinyl-tRNA synthetase 2, mitochondrial)
- CSMD3 (CUB and Sushi multiple domains 3)
- SGCE (sarcoglycan epsilon)
- GABRG2 (gamma-aminobutyric acid type A receptor subunit gamma2)
- GOSR2 (golgi SNAP receptor complex member 2)
- SCN2A (sodium voltage-gated channel alpha subunit 2)
- CACNB4 (calcium voltage-gated channel auxiliary subunit beta 4)
- MT-CO2 (mitochondrially encoded cytochrome c oxidase II)
- CLOCK (clock circadian regulator)
- KCTD7 (potassium channel tetramerization domain containing 7)
- ARX (aristaless related homeobox)
- IL10 (interleukin 10)
- POLG (DNA polymerase gamma, catalytic subunit)
- HSPB1 (heat shock protein family B (small) member 1)
- CDKL5 (cyclin dependent kinase like 5)
- GABRA1 (gamma-aminobutyric acid type A receptor subunit alpha1)
- SCN8A (sodium voltage-gated channel alpha subunit 8)
- IL6 (interleukin 6)
- KCNQ3 (potassium voltage-gated channel subfamily Q member 3)
- NDUFA1 (NADH:ubiquinone oxidoreductase subunit A1)
- SERPINI1 (serpin family I member 1)
